# Tibial bowing

Organism: Homo sapiens
Source: DisGeNET, all sources
Class: Finding

Score 0.1 to 0.3 (25):
- CLCN5 (Cl-/H+ antiporter 5)
- COL1A1 (collagen type I alpha 1 chain)
- COL1A2 (collagen type I alpha 2 chain)
- CYP27B1 (cytochrome P450 family 27 subfamily B member 1)
- DMP1 (dentin matrix acidic phosphoprotein 1)
- FGFR3 (fibroblast growth factor receptor 3)
- FLNA (filamin A)
- FLNB (filamin B)
- LIFR (LIF receptor subunit alpha)
- MMP13 (matrix metallopeptidase 13)
- PCNT (pericentrin)
- PCYT1A (phosphate cytidylyltransferase 1A, choline)
- ENPP1 (ectonucleotide pyrophosphatase/phosphodiesterase 1)
- PHEX (phosphate regulating endopeptidase X-linked)
- RMRP (RNA component of mitochondrial RNA processing endoribonuclease)
- SHOX (SHOX homeobox)
- SOX9 (SRY-box transcription factor 9)
- VDR (vitamin D receptor)
- CHST3 (carbohydrate sulfotransferase 3)
- SETBP1 (SET binding protein 1)
- SMOC1 (SPARC related modular calcium binding 1)
- P3H1 (prolyl 3-hydroxylase 1)
- GORAB (golgin, RAB6 interacting)
- CYP2R1 (cytochrome P450 family 2 subfamily R member 1)
- SLC34A3 (solute carrier family 34 member 3)

UMLS: C1837081
